Organism: Macaca mulatta
Source: Gene Ontology annotations
Aspect: biological process
Evidence codes: IBA biological aspect of ancestor; IEA electronic annotation

Genes annotated directly (2):
- FOXN1 (forkhead box N1): involved in, IEA
- AIRE (autoimmune regulator): involved in, IBA; IEA

GO term: thymus epithelium morphogenesis
The process in which the thymus epithelium is generated and organized.
Identifier: GO:0097536
Synonyms: thymic epithelium morphogenesis
Parent terms: is a morphogenesis of an epithelium; part of thymus development
